Disease: Pachyonychia Congenita 3
Species: Homo sapiens
Database: Rat Genome Database disease ontology annotations
Identifier: DOID:9000914
Synonyms: KRT6A-RELATED CONDITION; KRT6A-RELATED DISORDERS; PC3
Parent terms: is a pachyonychia congenita
Evidence codes: IAGP association of genotype and phenotype

Genes annotated directly (1):
- KRT6A (keratin 6A): IAGP from ClinVar; IAGP from OMIM; IAGP from ClinVar PMID:17576681; 3 more
